Organism: Mus musculus
Source: miEAA, NPInter mature

microRNAs (2):
mmu-miR-23a-3p, mmu-miR-23b-3p

microRNA set: Crim1
